Organism: Rattus norvegicus
Source: Alliance of Genome Resources disease annotations
Evidence codes: IEA electronic annotation

Associated genes (1):
- Capn3 (calpain 3): implicated via orthology, IEA based on CAPN3 (Hsa), Capn3 (Mmu)

Disease: autosomal recessive limb-girdle muscular dystrophy type 2A
An autosomal recessive limb-girdle muscular dystrophy that has material basis in homozygous or compound heterozygous mutation in the gene encoding the proteolytic enzyme calpain-3 (CAPN3) on chromosome 15q15.
Identifier: DOID:0110275
Synonyms: autosomal recessive limb-girdle muscular dystrophy, 1; calpainopathy; Leyden-Moebius muscular dystrophy; LGMD2; LGMD2A; LGMDR1
Parent terms: is a autosomal recessive limb-girdle muscular dystrophy
